# NGFR -> MEF Signaling

Organism: Homo sapiens
Source: Enrichr library Elsevier Pathway Collection
Set type: genes taking part in a curated pathway
Resource: http://www.transgene.ru/disease-pathways/

Genes (23):
BDNF, EP300, MAP2K3, MAP2K4, MAP2K5, MAP2K6, MAP3K1, MAP3K3, MAP3K5, MAPK12, MAPK14, MAPK7, MEF2A, MEF2C, MEF2D, NGF, NGFR, NTF3, NTF4, SENP3, TRADD, TRAF2, TRAF6
